substance withdrawal syndrome
Homo sapiens, Harmonizome dataset GAD Gene-Disease Associations

A substance-specific organic brain syndrome that follows the discontinuation of administration or use, or reduction in intake of an addictive substance, e.g. opioids, barbiturates and alcohol; amphetamines or similarly acting sympathomimetics; cocaine; nicotine; sedatives, hypnotics, or anxiolytics. Syndrome manifests with diverse, often painful physical and psychological symptoms, which include but not limited to intense drug craving, anxiety, depression, insomnia, nausea, perspiration, body aches, tremors, hallucinations, and convulsions. (Experimental Factor Ontology, EFO_0005800)

Set type: disease
Association: gene-disease associations curated from genetic association studies
Measurement: genetic association by data aggregation from genome-wide association and other genetic association studies

Genes (8):
CYP2D6 DRD2 HTR1A HTR2A HTR2C HTR3A HTR3B SLC6A4
